Gene set: Layer 6 Glutamatergic Neuron, Intratelencephalon-Projecting CL0000679
Species: Homo sapiens
Database: Enrichr library Azimuth Cell Types 2021
Set type: marker genes of a cell type
Resource: https://azimuth.hubmapconsortium.org/

Genes (10):
CBLN2, CDH12, CDH13, CDH9, FSTL5, LY86, MLIP, PDZRN4, PTPRK, THEMIS
